Organism: Homo sapiens
Source: Enrichr library Rummagene transcription factors
Set type: gene sets mined from supplementary tables of open-access papers
Resource: https://rummagene.com/

Genes (20):
- KDM1A (lysine demethylase 1A)
- KDM1B (lysine demethylase 1B)
- KDM2A (lysine demethylase 2A)
- KDM2B (lysine demethylase 2B)
- KDM3A (lysine demethylase 3A)
- KDM3B (lysine demethylase 3B)
- KDM4A (lysine demethylase 4A)
- KDM4B (lysine demethylase 4B)
- KDM4C (lysine demethylase 4C)
- KDM4D (lysine demethylase 4D)
- KDM4E (lysine demethylase 4E)
- KDM4F (lysine demethylase 4F (putative))
- KDM5A (lysine demethylase 5A)
- KDM5B (lysine demethylase 5B)
- KDM5C (lysine demethylase 5C)
- KDM5D (lysine demethylase 5D)
- KDM6A (lysine demethylase 6A)
- KDM6B (lysine demethylase 6B)
- KDM7A (lysine demethylase 7A)
- PHF8 (PHD finger protein 8)

Set: PMC4010791-fphys-05-00164.nxml--Histone Demethylase MBD2
Study: PMC4010791
